MTCO2P1 (Homo sapiens): relations recorded in curated interaction databases

MTCO2P1 interacts with EGFR (BioGRID) [PMID 19531499].